Rad6-Rad18 complex
Schizosaccharomyces pombe, Gene Ontology annotations

A ubiquitin ligase complex found to be involved in post-replicative bypass of UV-damaged DNA and UV mutagenesis. In S. cerevisiae, the complex contains the ubiquitin conjugating enzyme Rad6 and Rad18, a protein containing a RING finger motif and a nucleotide binding motif. The yeast Rad6-Rad18 heterodimer has ubiquitin conjugating activity, binds single-stranded DNA, and possesses single-stranded DNA-dependent ATPase activity.

Identifier: GO:0097505
Parent terms: is a ubiquitin ligase complex
Aspect: cellular component
Evidence codes: IBA biological aspect of ancestor

Genes annotated directly (1):
- rhp18 (postreplication repair E3 ubiquitin-protein ligase): part of, IBA
